# ncf4

Organism: Homo sapiens
Source: Harmonizome dataset GeneRIF Biological Term Annotations
Set type: biological term
Association: gene-biological term associations from literature-supported statements describing functions of genes
Measurement: association by literature curation

neutrophil cytosolic factor 4, 40kDa. The protein encoded by this gene is a cytosolic regulatory component of the superoxide-producing phagocyte NADPH-oxidase, a multicomponent enzyme system important for host defense. This protein is preferentially expressed in cells of myeloid lineage. It interacts primarily with neutrophil cytosolic factor 2 (NCF2/p67-phox) to form a complex with neutrophil cytosolic factor 1 (NCF1/p47-phox), which further interacts with the small G protein RAC1 and translocates to the membrane upon cell stimulation. This complex then activates flavocytochrome b, the membrane-integrated catalytic core of the enzyme system. The PX domain of this protein can bind phospholipid products of the PI(3) kinase, which suggests its role in PI(3) kinase-mediated signaling events. The phosphorylation of this protein was found to negatively regulate the enzyme activity. Alternatively spliced transcript variants encoding distinct isoforms have been observed. [provided by RefSeq, Jul 2008] (NCBI Entrez Gene Database, 4689)

Genes (6):
- CIBAR2 (CBY1 interacting BAR domain containing 2)
- IRGM (immunity related GTPase M)
- NCF2 (neutrophil cytosolic factor 2)
- NCF4 (neutrophil cytosolic factor 4)
- NELL1 (neural EGFL like 1)
- RAC2 (Rac family small GTPase 2)
